Kinase: BMX (BMX non-receptor tyrosine kinase)
Organism: Homo sapiens
Source: KEA3, BioGRID 2021 library
Content: binding partners from BioGRID

Interacting proteins (70):
ABCE1 AP3B1 AP3D1 AP3M1 AP3S1 APP ARIH2 BCAR1 BIRC2 BMX BYSL C11orf58 CASP3 CAV1 CC2D1B CCT2 CCT3 CCT4 CCT5 CCT6A CCT7 CCT8 CDC37 CDC73 CHD1
CLNK COPS8 CTR9 DDX47 EGFR ELP1 ERBB2 FBXO25 GRWD1 GYS1 HSP90AA1 HSP90AB1 HSP90AB3P HSPA1A HSPA5 HSPA8 HSPH1 IQGAP1 KIZ LCK LEO1 NOPCHAP1 OBSL1 PAF1 PAK1
PDCD2L PPM1G PPP2R1A PPP2R2A PPP6C PRDM1 PRPS2 PTK2 PTPN21 PTPRD RAP1A RUFY1 RUFY2 SKIC8 SRC STAT3 TCP1 TRIM26 USP24 WDR45B
